protein-N-terminal asparagine amidohydrolase activity
Canis lupus familiaris, Gene Ontology annotations

Catalysis of the reaction: N-terminal L-asparaginyl-[protein] + H+ + H2O = N-terminal L-aspartyl-[protein] + NH4+. This reaction is the deamidation of an N-terminal asparagine residue in a peptide or protein.

Identifier: GO:0008418
Parent terms: is a protein asparagine deamidase activity
Aspect: molecular function
Evidence codes: IEA electronic annotation

Genes annotated directly (2):
- NTAN1 (N-terminal asparagine amidase): enables, IEA
- NTAQ1 (N-terminal glutamine amidase 1): enables, IEA
